microRNA set: C7orf43
Species: Homo sapiens
Database: miEAA, NPInter mature

microRNAs (44):
- hsa-miR-4319
- hsa-miR-493-3p
- hsa-miR-149-3p
- hsa-miR-4257
- hsa-miR-1915-3p
- hsa-miR-30b-3p
- hsa-miR-135b-3p
- hsa-miR-326
- hsa-miR-1291
- hsa-miR-874-3p
- hsa-miR-15b-3p
- hsa-miR-1321
- hsa-miR-765
- hsa-miR-330-3p
- hsa-miR-658
- hsa-miR-589-3p
- hsa-miR-139-3p
- hsa-miR-4291
- hsa-miR-3184-3p
- hsa-miR-30e-3p
- hsa-miR-15a-3p
- hsa-miR-3681-3p
- hsa-miR-125a-3p
- hsa-miR-3153
- hsa-miR-759
- hsa-miR-1-3p
- hsa-miR-920
- hsa-miR-30d-3p
- hsa-miR-30a-3p
- hsa-miR-95-3p
- hsa-miR-922
- hsa-miR-30c-1-3p
- hsa-miR-613
- hsa-miR-412-3p
- hsa-miR-103a-2-5p
- hsa-miR-216a-3p
- hsa-miR-3133
- hsa-miR-637
- hsa-miR-4300
- hsa-miR-206
- hsa-miR-125b-1-3p
- hsa-miR-423-5p
- hsa-miR-449b-3p
- hsa-miR-197-3p
